# cognitive impairment with or without cerebellar ataxia

Organism: Homo sapiens
Source: GenCC gene-disease validity submissions

Genes (1):
- SCN8A (sodium voltage-gated channel alpha subunit 8): strong (autosomal dominant, Ambry Genetics); strong (autosomal dominant, Labcorp Genetics (formerly Invitae)) PMID:19254928 PMID:28238546

Identifier: MONDO:0013680
